Organism: Homo sapiens
Source: ChEA3 tissue library, muscle
Content: genes co-expressed with the factor in samples of this tissue

Co-expressed genes (300):
SPATA31C1, SPATA31A7, AC027612.3, PRLHR, NOTO, CFHR3, HMGB1P39, AC105339.1, OR4F13P, GRAMD4P7, AF111168.1, RP11-52B19.10, TPM4P1, AL023875.1, HMGB1P8, BNIP3P37, FFAR1, RP11-570L14.1, AKR1D1, ZNF90P3, ADAM3A, NPM1P37, ZNF257, HADHAP1, EIF4BP5,
TMEM78, AC017081.1, AC017081.3, ATP1B1P1, AC010412.1, AC022405.1, BTF3P12, RP11-467H10.1, INSL3, CCDC27, ST13P13, TPT1P10, RP4-764D2.1, RP11-346M5.1, RP11-133N21.7, RP11-744H18.1, CTC-543D15.1, RP11-295P9.2, DBIL5P2, RP11-577H5.1, RP11-280O24.3, UGT2B15, TERB1, AP006285.1, AP006285.2,
HSPA8P14, TPT1P5, STMND1, RPL5P23, UBE3AP2, AC064850.4, RP11-643G16.4, RP11-438L7.3, PMCHL1, HSP90AB4P, AC111200.2, HERC2P10, TNPO1P1, RP11-480I12.9, TPM3P6, RPSAP6, RPSAP21, RPL10AP1, ECT2L, NPM1P25, CIBAR1P2, NDE1P2, RPS4XP14, TNPO1P2, SLC25A3P2,
HNRNPLP2, PARP1P1, TPT1P12, AC017035.2, ANKRD62, ABCC11, HSPB9, EEF1B2P7, SDR16C6P, TFF2, RP4-682C21.2, HSPD1P16, YWHAEP5, TPT1P14, GAPDHP76, EEF1B2P1, GAPDHP74, EEF1A1P30, HNRNPA1P53, TPI1P3, HNRNPA1P14, RP11-216N14.7, HMGB1P11, RPL7P52, HMGB1P14,
RP11-328C8.2, GTF2IP5, TBX6, RP11-379K17.5, AC026248.1, EEF1B2P4, CTD-2270N23.1, RPSAP47, ATP5F1AP2, RP11-439L8.2, RPL5P4, RPS4XP1, KLK10, CCT8P1, IPO8P1, ATP5PDP4, CH17-260O16.1, AC139143.2, ATP5F1AP3, RPL24P7, GAPDHP25, AP000687.1, SKP1P1, RPL5P30, RP11-1348G14.1,
NPM1P27, GAPDHP70, EEF1GP3, TPT1P4, RPL7AP60, ST13P15, RPL23AP32, COX6B2, GAPDHP72, HMGB1P3, RP11-294O2.1, HSPA9P1, YBX1P10, DLEC1, RPL23AP48, GAPDHP61, SERBP1P6, SEC14L1P1, PRAM1, GAPDHP65, RP11-516A11.1, NBPF2P, BMS1P8, CYP21A2, RPSAP14,
GPR26, HSP90B2P, PRR19, RP11-281O15.7, RP11-927P21.5, ST13P5, RP5-875O13.6, SERBP1P5, SUCLA2P1, RPL5P24, MKRN9P, RP11-64K7.1, EIF3EP1, ERICH3, RP11-364B6.2, GOT2P2, RPL23AP18, EIF4A2P3, GAPDHP73, FTH1P7, HNRNPA1P35, RP11-767N6.2, VWFP1, HMGB1P31, RP11-1H15.1,
HNRNPKP1, ACTG1P21, RP11-278C7.1, HNRNPA1P50, ADGRE4P, RPL7P11, ACOXL, GOT2P3, PADI1, PRDX3P1, RPL9P31, CH17-12M21.1, RP11-507E23.1, CASP16P, NPM1P29, ALDOAP1, BMS1P15, HNRNPA1P16, DIRAS2, RP11-75L1.2, RP11-618N24.1, CAP2P1, RP11-259P15.3, RPL6P29, NPM1P26,
XKR5, RP11-275F13.3, UBBP2, RPL21P135, NDUFA9P1, BMS1P10, RP11-583F2.1, RP11-33O4.2, RPL7AP30, RPSAP36, ALDOAP2, RP11-144C15.2, TBC1D30, RPL5P29, EEF1B2P3, HSPA8P4, PEAK3, CTA-351J1.1, KCNG4, RPS7P11, RP11-326A19.5, RP13-104F24.3, RGPD3, RPL10AP6, RPL23AP58,
ACTG1P12, MS4A10, AC000089.3, EEF1A1P25, ACTG1P14, HSPD1P1, RP11-228M15.1, RPL7P7, RPL19P20, RP11-553P9.1, RP11-297L17.6, AMD1P4, PDCD6IPP2, KCNAB3, RPL10L, AC019181.3, RP1-145M24.1, RPL4P6, AC109486.1, OBSCN-AS1, HSPA8P1, AC010240.2, RPS7P7, CTB-52I2.4, TAS2R4,
SLAMF6, RINL, RPL23AP64, EEF1A1P32, CTD-2561J22.2, SMG1P6, NPIPA3, CYCSP45, RP4-814D15.2, NBPF7P, AC004985.12, ACTG1P10, GGNBP1, GAPDHP69, DNAH9, RP11-378G13.2, EEF1GP5, RP3-403A15.5, EEF1A1P14, CTD-2010I16.1, ZNF876P, MYL10, RPS14P8, HSPA8P8, PSMC1P2,
RHBG, TPI1P1, AC009245.3, HSPA8P9, GAPDHP46, RP11-146N23.1, FTH1P8, RPL7P23, TPT1P9, AARD, RPL13AP3, LA16C-3G11.7, MOGAT3, TMSB4Y, NPIPB6, RP11-820K3.3, ZNF208, EEF1A1P19, AICDA, IZUMO1, NEK5, GTF2IRD2P1, ZNF681, ANKRD30B, FTH1P16

Transcription factor: ZNF157 (zinc finger protein 157)
